# TNKS

Organism: Homo sapiens
Source: miEAA, NPInter mature

microRNAs (67):
- hsa-miR-103a-2-5p
- hsa-miR-107
- hsa-miR-1200
- hsa-miR-1248
- hsa-miR-1267
- hsa-miR-129-1-3p
- hsa-miR-129-2-3p
- hsa-miR-1294
- hsa-miR-130a-3p
- hsa-miR-142-3p
- hsa-miR-149-3p
- hsa-miR-15a-3p
- hsa-miR-15b-3p
- hsa-miR-16-1-3p
- hsa-miR-17-3p
- hsa-miR-195-3p
- hsa-miR-199a-3p
- hsa-miR-199b-3p
- hsa-miR-19a-3p
- hsa-miR-19b-1-5p
- hsa-miR-2113
- hsa-miR-214-3p
- hsa-miR-223-3p
- hsa-miR-23a-3p
- hsa-miR-23b-3p
- hsa-miR-23c
- hsa-miR-24-2-5p
- hsa-miR-3064-5p
- hsa-miR-3065-3p
- hsa-miR-3149
- hsa-miR-323b-3p
- hsa-miR-324-3p
- hsa-miR-326
- hsa-miR-329-3p
- hsa-miR-330-3p
- hsa-miR-33a-3p
- hsa-miR-33b-3p
- hsa-miR-362-3p
- hsa-miR-367-3p
- hsa-miR-374a-3p
- hsa-miR-374b-3p
- hsa-miR-377-3p
- hsa-miR-378a-3p
- hsa-miR-379-3p
- hsa-miR-424-3p
- hsa-miR-4268
- hsa-miR-4314
- hsa-miR-4327
- hsa-miR-466
- hsa-miR-497-3p
- hsa-miR-500a-3p
- hsa-miR-505-3p
- hsa-miR-518a-3p
- hsa-miR-518b
- hsa-miR-518c-3p
- hsa-miR-518d-3p
- hsa-miR-518f-3p
- hsa-miR-544a
- hsa-miR-590-3p
- hsa-miR-603
- hsa-miR-612
- hsa-miR-637
- hsa-miR-643
- hsa-miR-6504-5p
- hsa-miR-744-3p
- hsa-miR-877-3p
- hsa-miR-892a
